Enterovirus A71: curated Gene Ontology annotations
Source: UniProt-GOA
Evidence codes: IDA direct assay; ISS sequence or structural similarity

ribonucleoside triphosphate phosphatase activity (molecular function, GO:0017111)
- B9VUU3 (Genome polyprotein): enables, ISS

symbiont-mediated disassembly of host stress granules (biological process, GO:0140402)
- R9YK28 (Genome polyprotein): involved in, IDA in interaction with taxon 9606 PMID:39345463

host cell cytoplasm (cellular component, GO:0030430)
- B9VUU3: located in, ISS

host cell nucleus (cellular component, GO:0042025)
- B9VUU3: located in, ISS
